# synaptic vesicle clustering

Organism: Gallus gallus
Source: Gene Ontology annotations
Aspect: biological process
Evidence codes: IBA biological aspect of ancestor; IEA electronic annotation

The process that results in grouping synaptic vesicles in presynaptic structures.

Genes annotated directly (2):
- SYN2 (synapsin II): involved in, IBA; IEA
- A0A8V0X654: involved in, IBA

Genes annotated directly: involved in, IEA (7):
- BSN (bassoon presynaptic cytomatrix protein)
- CDH2 (cadherin 2)
- CTBP1 (C-terminal binding protein 1)
- CTNNB1 (catenin beta 1)
- PCLO (piccolo presynaptic cytomatrix protein)
- RAB3A (RAB3A, member RAS oncogene family)
- SCRIB (scribble planar cell polarity protein)

Identifier: GO:0097091
Parent terms: is a synaptic vesicle localization; part of synaptic vesicle cycle
